Phenotype: cilia length increased
Species: Caenorhabditis elegans
Database: WormBase phenotype annotations
Description: Animals exhibit an increase in the length of the microtubule-based dendritic projections extending from the cell body, compared to that observed in control animals.
Identifier: WBPhenotype:0002471
Synonyms: cilium length increased
Parent terms: is a cilia length variant

Genes whose perturbation gives this phenotype (4):
- H01G02.4 (BRCT domain-containing protein): (allele) WBPaper00056552
- dyf-18 (Protein kinase domain-containing protein): (allele) WBPaper00056552
- cdkl-1 (Cyclin-dependent kinase-like 1;cyclin-dependent kinase): (allele) WBPaper00053681
- dyf-5 (Serine/threonine-protein kinase dyf-5): (allele) WBPaper00054177; (allele) WBPaper00056552
